glycogen biosynthesis
Homo sapiens, HumanCyc, ConsensusPathDB

Genes (8):
- GBE1 (1,4-alpha-glucan branching enzyme 1)
- GYG1 (glycogenin 1)
- GYG2 (glycogenin 2)
- GYS1 (glycogen synthase 1)
- GYS2 (glycogen synthase 2)
- PGM1 (phosphoglucomutase 1)
- PGM2 (phosphoglucomutase 2)
- UGP2 (UDP-glucose pyrophosphorylase 2)
